Geobacillus thermodenitrificans NG80-2: curated Gene Ontology annotations
Source: UniProt-GOA
Evidence codes: EXP inferred from experiment; IDA direct assay; IPI physical interaction; ISS sequence or structural similarity

L-tryptophan catabolic process (biological process, GO:0006569)
- kynB (Kynurenine formamidase): involved in, ISS
- GTNG_3158 (NAD(P)H-dependent FAD/FMN reductase GTNG_3158): involved in, IDA PMID:19942660
- kynA (Tryptophan 2,3-dioxygenase): involved in, ISS

anthranilate catabolic process (biological process, GO:0043421)
- GTNG_3158: involved in, IDA PMID:19942660

extracellular region (cellular component, GO:0005576)
- ladA (Long-chain alkane monooxygenase): located in, EXP PMID:17372208

4-hydroxyphenylacetate 3-monooxygenase activity (molecular function, GO:0052881)
- hpaH (Anthranilate 3-monooxygenase oxygenase component): enables, EXP PMID:19942660; enables, ISS

FMN adenylyltransferase activity (molecular function, GO:0003919)
- ribF (Putative bifunctional riboflavin kinase/FMN adenylyltransferase): enables, EXP PMID:19942660

L-tryptophan 2,3-dioxygenase activity (molecular function, GO:0004833)
- kynA: enables, ISS

arylformamidase activity (molecular function, GO:0004061)
- kynB: enables, ISS

cyclic-di-AMP phosphodiesterase activity (molecular function, GO:0106409)
- gdpP (Cyclic-di-AMP phosphodiesterase GdpP): enables, ISS

glycine-tRNA ligase activity (molecular function, GO:0004820)
- glyQS (Glycine--tRNA ligase): enables, ISS

heme binding (molecular function, GO:0020037)
- kynA: enables, ISS

identical protein binding (molecular function, GO:0042802)
- GTNG_0418 (Type VII secretion protein EssB): enables, IPI with UniProtKB:A4IKE6 PMID:23499020

oxidoreductase activity, acting on the CH-NH group of donors, NAD or NADP as acceptor (molecular function, GO:0016646)
- GTNG_3158: enables, IDA PMID:19942660

protein dimerization activity (molecular function, GO:0046983)
- glyQS: enables, ISS

riboflavin kinase activity (molecular function, GO:0008531)
- ribF: enables, EXP PMID:19942660
